Organism: Caenorhabditis elegans
Source: Alliance of Genome Resources disease annotations
Evidence codes: IEA electronic annotation

Associated genes (2):
- hyl-1 (Ceramide synthase hyl-1;TLC domain-containing protein): implicated via orthology, IEA based on CERS3 (Hsa)
- hyl-2 (Ceramide synthase hyl-2): implicated via orthology, IEA based on CERS3 (Hsa)

Disease: autosomal recessive congenital ichthyosis 9
An autosomal recessive congenital ichthyosis characterized by fine erythrodermic scales, palmoplantar hyperlinearity, thick orthohyperkeratosis, hypergranulosis, moderate acanthosis and mild alopecia that has material basis in homozygous mutation in the CERS3 gene on chromosome 15q26.
Identifier: DOID:0060718
Synonyms: ARCI9
Parent terms: is a autosomal recessive congenital ichthyosis
